response to caffeine
Canis lupus familiaris, Gene Ontology annotations

Any process that results in a change in state or activity of a cell or an organism (in terms of movement, secretion, enzyme production, gene expression, etc.) as a result of a caffeine stimulus. Caffeine is an alkaloid found in numerous plant species, where it acts as a natural pesticide that paralyzes and kills certain insects feeding upon them.

Identifier: GO:0031000
Parent terms: is a response to purine-containing compound; is a response to alkaloid
Child terms with annotated genes: cellular response to caffeine (3)
Aspect: biological process
Evidence codes: IEA electronic annotation

Genes annotated directly (2):
- RYR2 (ryanodine receptor 2): involved in, IEA
- RYR1 (ryanodine receptor 1): involved in, IEA

Further genes annotated to more specific terms (1):
- CASQ2 (calsequestrin 2)
